BHLHE40 (basic helix-loop-helix family member e40) (part 1 of 6)
Homo sapiens, GTRD 20.06

Method: at least one ChIP-seq meta-cluster of the factor in the promoter, -1000 to +100 bp from the transcription start site

Bound genes (16297):
A1BG, A1BG-AS1, AAAS, AACS, AADAT, AAGAB, AAMDC, AAMP, AANAT, AAR2, AARD, AARS2, AARSD1, AASDH, AASDHPPT, AATBC, AATF, ABALON, ABAT, ABCA1, ABCA13, ABCA15P, ABCA17P, ABCA2, ABCA3,
ABCA4, ABCA5, ABCA6, ABCA7, ABCB10, ABCB4, ABCB6, ABCB8, ABCB9, ABCC1, ABCC10, ABCC11, ABCC12, ABCC3, ABCC4, ABCC5, ABCC5-AS1, ABCC8, ABCD1, ABCD1P2, ABCD3, ABCE1, ABCF1, ABCF2, ABCF3,
ABCG1, ABHD11, ABHD12, ABHD14A, ABHD14A-ACY1, ABHD14B, ABHD16A, ABHD17A, ABHD17B, ABHD18, ABHD2, ABHD3, ABHD4, ABHD6, ABHD8, ABI1, ABITRAM, ABL1, ABL2, ABLIM1, ABLIM2, ABLIM3, ABR, ABRACL, ABRAXAS1,
ABRAXAS2, ABT1, ABTB1, AC002091.1, AC002310.4, AC002470.1, AC003009.1, AC003070.1, AC003092.1, AC003101.2, AC003685.1, AC003982.1, AC004156.1, AC004233.1, AC004233.2, AC004522.3, AC004551.1, AC004584.3, AC004691.1, AC004702.1, AC004771.3, AC004771.4, AC004803.1, AC004817.2, AC004825.2,
AC004832.4, AC004839.2, AC004869.2, AC004895.1, AC004908.2, AC005154.3, AC005180.1, AC005229.4, AC005256.1, AC005280.1, AC005288.1, AC005323.2, AC005332.1, AC005332.4, AC005342.1, AC005520.5, AC005523.1, AC005537.1, AC005540.1, AC005606.2, AC005616.1, AC005618.2, AC005696.1, AC005696.2, AC005703.1,
AC005703.2, AC005736.2, AC005746.2, AC005776.2, AC005779.2, AC005785.1, AC005786.2, AC005828.3, AC005828.4, AC005837.4, AC005841.1, AC005920.1, AC006058.3, AC006116.9, AC006372.2, AC006450.1, AC006460.1, AC006483.2, AC006504.7, AC006581.1, AC007001.1, AC007029.1, AC007106.1, AC007292.3, AC007375.3,
AC007493.2, AC007513.1, AC007563.2, AC007610.2, AC007639.1, AC007656.2, AC007663.3, AC007834.1, AC007879.1, AC007881.2, AC007881.3, AC007950.2, AC008063.2, AC008115.1, AC008115.3, AC008280.3, AC008406.3, AC008440.3, AC008443.4, AC008543.5, AC008572.1, AC008608.2, AC008622.2, AC008676.1, AC008686.1,
AC008735.2, AC008738.1, AC008738.5, AC008750.4, AC008750.5, AC008758.2, AC008764.6, AC008764.7, AC008799.2, AC008875.1, AC008897.2, AC009065.7, AC009093.2, AC009093.4, AC009093.6, AC009120.5, AC009126.1, AC009133.2, AC009133.4, AC009163.7, AC009229.1, AC009271.1, AC009309.1, AC009403.2, AC009560.1,
AC009812.1, AC009902.3, AC009948.2, AC009955.2, AC009961.1, AC010198.1, AC010205.1, AC010261.1, AC010266.1, AC010271.2, AC010280.1, AC010319.3, AC010319.5, AC010327.5, AC010328.1, AC010333.3, AC010335.1, AC010336.1, AC010485.1, AC010487.3, AC010504.1, AC010595.1, AC010735.2, AC010761.2, AC010761.5,
AC010761.6, AC010768.2, AC010907.1, AC010907.2, AC010913.1, AC010969.1, AC010973.2, AC010980.1, AC010997.2, AC010997.3, AC010997.5, AC011005.4, AC011374.1, AC011445.2, AC011450.1, AC011455.1, AC011472.3, AC011491.3, AC011495.3, AC011498.1, AC011731.1, AC011747.2, AC011815.1, AC011815.2, AC011840.4,
AC012065.1, AC012306.2, AC012307.1, AC012313.7, AC012313.9, AC012368.1, AC012442.2, AC012467.1, AC012485.1, AC012506.2, AC012508.2, AC012513.1, AC012615.1, AC013394.1, AC013451.2, AC013553.3, AC013565.3, AC013731.1, AC013762.1, AC015468.3, AC015631.1, AC015712.1, AC015726.2, AC015802.5, AC015813.4,
AC015819.2, AC015849.2, AC015853.1, AC015853.2, AC015911.2, AC015912.3, AC015936.2, AC016027.1, AC016257.1, AC016526.4, AC016556.1, AC016700.3, AC016737.2, AC016738.1, AC016746.1, AC016773.1, AC016831.1, AC016876.3, AC017002.1, AC017083.1, AC018358.1, AC018521.3, AC018521.4, AC018552.2, AC018558.1,
AC018697.1, AC018761.2, AC018761.3, AC018866.1, AC019131.1, AC019197.1, AC019209.1, AC019211.1, AC019254.1, AC019254.2, AC019349.1, AC020558.1, AC020659.2, AC020765.2, AC020891.1, AC020910.5, AC020934.2, AC020978.4, AC021016.3, AC021188.1, AC021491.1, AC022007.1, AC022098.4, AC022144.1, AC022146.2,
AC022182.1, AC022364.1, AC022509.3, AC022509.4, AC022762.2, AC022784.3, AC022784.6, AC022884.1, AC022916.1, AC023078.1, AC023389.1, AC023509.3, AC023669.2, AC023906.3, AC024267.6, AC024651.2, AC025031.4, AC025048.1, AC025165.5, AC025262.1, AC025566.1, AC025576.2, AC025580.3, AC025766.1, AC026191.1,
AC026202.2, AC026202.3, AC026316.2, AC026401.2, AC026470.2, AC026471.1, AC026471.3, AC026474.1, AC026495.1, AC026583.1, AC026688.2, AC026691.1, AC026803.2, AC027031.2, AC027307.1, AC027307.3, AC027449.1, AC027644.3, AC027682.4, AC027682.6, AC027801.3, AC034102.3, AC034102.6, AC034102.7, AC037486.1,
AC040169.3, AC040170.1, AC040914.1, AC044839.2, AC044849.1, AC048341.2, AC051619.6, AC051619.8, AC051649.1, AC053503.5, AC055716.3, AC061975.1, AC063944.3, AC064801.1, AC064807.3, AC064836.3, AC067750.1, AC067751.1, AC067930.1, AC067930.3, AC068205.1, AC068205.2, AC068234.3, AC068418.1, AC068473.5,
AC068580.1, AC068724.1, AC068898.1, AC068987.2, AC069148.1, AC069209.1, AC069213.1, AC073046.1, AC073050.1, AC073263.2, AC073283.2, AC073314.1, AC073343.2, AC073655.2, AC073842.2, AC073896.4, AC073957.1, AC074029.3, AC074032.1, AC074044.1, AC074099.1, AC078802.1, AC078846.1, AC078850.2, AC078883.2,
AC078909.1, AC079031.1, AC079171.1, AC079174.1, AC079305.1, AC079305.3, AC079336.1, AC079447.1, AC079610.1, AC079790.1, AC079801.1, AC079834.2, AC079949.1, AC080013.5, AC080188.1, AC082651.4, AC083843.2, AC083880.1, AC083900.1, AC084018.1, AC084018.2, AC084082.1, AC084125.1, AC084125.3, AC084211.1,
AC084262.1, AC084291.1, AC084346.1, AC084398.2, AC084706.1, AC084782.1, AC084809.1, AC084864.1, AC087164.1, AC087190.2, AC087239.1, AC087286.4, AC087289.2, AC087292.1, AC087386.1, AC087388.1, AC087521.1, AC087521.3, AC087612.1, AC087623.2, AC087752.3, AC090115.1, AC090164.2, AC090213.1, AC090340.1,
AC090360.1, AC090409.1, AC090527.3, AC090559.2, AC090607.5, AC090617.2, AC090696.1, AC090791.1, AC090826.2, AC090844.2, AC090948.2, AC090952.2, AC091133.3, AC091212.1, AC091271.1, AC091564.6, AC091820.2, AC091962.1, AC091965.1, AC091965.4, AC092068.1, AC092117.1, AC092119.2, AC092119.3, AC092120.1,
AC092143.2, AC092468.1, AC092574.2, AC092590.1, AC092611.2, AC092652.2, AC092675.1, AC092720.1, AC092794.2, AC092800.1, AC092807.1, AC092807.3, AC092944.1, AC093010.2, AC093152.1, AC093249.2, AC093424.1, AC093484.4, AC093503.1, AC093503.2, AC093512.1, AC093843.1, AC093904.1, AC093904.4, AC095057.2,
AC096536.2, AC096920.1, AC097358.2, AC097381.3, AC097532.2, AC098934.4, AC099343.2, AC099508.1, AC099753.1, AC099811.5, AC100775.1, AC100778.3, AC100791.1, AC100791.3, AC100793.2, AC100801.1, AC100830.2, AC100835.1, AC100839.2, AC100843.1, AC100871.2, AC102941.1, AC103702.1, AC103724.3, AC103952.1,
AC104117.3, AC104123.1, AC104187.1, AC104506.1, AC104534.1, AC104564.2, AC104564.4, AC104984.2, AC104985.2, AC105020.5, AC105020.6, AC105094.2, AC105105.1, AC105137.2, AC105345.1, AC105393.1, AC105935.1, AC106028.2, AC106037.2, AC106037.3, AC106739.1, AC106745.1, AC106795.2, AC108002.1, AC108134.2,
AC108136.1, AC108142.1, AC108448.1, AC108449.2, AC108463.2, AC109347.2, AC109597.2, AC110285.2, AC110285.6, AC110769.1, AC110769.2, AC111182.1, AC112219.2, AC112220.2, AC112236.2, AC112484.3, AC112721.2, AC113391.2, AC114271.1, AC114488.3, AC114489.1, AC114803.1, AC114956.3, AC115102.1, AC115618.1,
AC116021.1, AC116025.2, AC116036.2, AC116158.2, AC116351.2, AC117383.1, AC117394.2, AC117473.1, AC118553.1, AC120498.8, AC120498.9, AC121338.1, AC121757.1, AC123595.2, AC124276.1, AC124283.1, AC125603.3, AC126175.2, AC126177.3, AC126696.1, AC126763.1, AC127002.2, AC127459.1, AC127496.3, AC127522.1,
AC127537.1, AC128687.2, AC128709.1, AC129492.2, AC131235.3, AC132872.1, AC132872.2, AC133540.1, AC133550.3, AC133919.2, AC134043.2, AC134312.1, AC134682.1, AC134772.1, AC135012.1, AC135048.3, AC135050.5, AC135178.4, AC135279.4, AC135782.2, AC135782.3, AC136475.3, AC136475.5, AC136475.7, AC136475.9,
AC137590.2, AC138207.4, AC138932.5, AC139493.2, AC139530.1, AC139718.2, AC140725.1, AC142472.1, AC144450.1, AC144836.1, AC145207.2, AC145285.3, AC145285.6, AC145423.3, AC148476.1, AC211433.2, AC211476.2, AC231533.1, AC233280.1, AC233702.7, AC233702.9, AC233992.1, AC233992.3, AC239799.1, AC242426.2,
AC242426.3, AC243585.2, AC243965.2, AC243967.3, AC244453.2, AC244517.4, AC245014.1, AC245014.3, AC245052.1, AC245140.2, AC246785.3, AC254629.1, AC254633.1, ACAA1, ACACA, ACAD10, ACAD9, ACADM, ACADS, ACADSB, ACADVL, ACAP1, ACAP2, ACAP3, ACAT1,
ACBD3, ACBD4, ACBD5, ACCS, ACD, ACER2, ACHE, ACIN1, ACKR1, ACKR2, ACKR3, ACLY, ACO1, ACO2, ACO2P1, ACOT13, ACOT2, ACOT7, ACOT8, ACOT9, ACOX1, ACOX2, ACOX3, ACOXL, ACOXL-AS1,
ACP1, ACP2, ACP5, ACP6, ACP7, ACRBP, ACSF2, ACSF3, ACSL1, ACSL3, ACSL4, ACSL6, ACSS1, ACSS2, ACTA2-AS1, ACTB, ACTG1, ACTG1P12, ACTG1P14, ACTG1P19, ACTG1P21, ACTL8, ACTMAP, ACTN1, ACTN1-DT,
ACTN2, ACTN4, ACTR10, ACTR2, ACTR3, ACTR3B, ACTR3C, ACTR5, ACTR6, ACVR1, ACVR1B, ACVR2A, ACVR2B, ACVR2B-AS1, ACVRL1, ACY1, ACYP2, ADAD2-AS1, ADAM10, ADAM11, ADAM12, ADAM15, ADAM17, ADAM18, ADAM22,
ADAM28, ADAM32, ADAM33, ADAM7, ADAM9, ADAMDEC1, ADAMTS1, ADAMTS10, ADAMTS13, ADAMTS16, ADAMTS16-DT, ADAMTS18, ADAMTS3, ADAMTS5, ADAMTS6, ADAMTS7P4, ADAMTS9, ADAMTSL2, ADAMTSL4, ADAMTSL5, ADAP1, ADAP2, ADAR, ADARB1, ADAT1,
ADAT2, ADAT3, ADCK1, ADCK2, ADCK5, ADCY3, ADCY4, ADCY6-DT, ADCY7, ADCY9, ADD1, ADD2, ADD3, ADD3-AS1, ADGB, ADGRA2, ADGRA3, ADGRB2, ADGRB3, ADGRD1, ADGRE2, ADGRE3, ADGRE5, ADGRF3, ADGRG1,
ADGRG3, ADGRG6, ADGRG7, ADGRL1, ADGRV1, ADH5, ADHFE1, ADI1, ADIPOR1, ADIPOR2, ADISSP, ADK, ADM, ADM2, ADNP, ADNP2, ADO, ADORA2A, ADORA2A-AS1, ADPGK, ADPGK-AS1, ADPRH, ADPRHL1, ADPRM, ADPRS,
ADRA1D, ADRA2B, ADRM1, ADSL, ADSS1, ADSS2, ADTRP, AEBP1, AEBP2, AEN, AF067845.5, AF111167.1, AF129075.2, AF129408.1, AF181450.1, AF213884.3, AF241728.1, AF279873.3, AFAP1, AFAP1L2, AFF1, AFF3, AFF4, AFF4-DT, AFG1L,
AFG3L2, AFMID, AFTPH, AGAP1, AGAP2, AGAP2-AS1, AGAP3, AGAP4, AGBL1-AS1, AGBL2, AGBL3, AGBL4, AGBL5, AGFG1, AGFG2, AGGF1, AGK, AGK-DT, AGMAT, AGO1, AGO2, AGO3, AGPAT1, AGPAT2, AGPAT3,
AGPAT4, AGPS, AGPS-DT, AGRN, AGT, AGTPBP1, AGTRAP, AGXT, AGXT2, AHCTF1, AHCY, AHCYL1, AHCYL2, AHDC1, AHI1, AHI1-DT, AHNAK, AHNAK2, AHR, AHRR, AHSA1, AHSA2P, AIDA, AIF1, AIF1L,
AIFM2, AIFM3, AIG1, AIMP1, AIMP2, AIPL1, AIRIM, AJ003147.2, AJUBA, AK2, AK4, AK5, AK6, AK6P1, AK6P2, AK7, AKAP1, AKAP1-DT, AKAP10, AKAP11, AKAP12, AKAP13, AKAP14, AKAP17A, AKAP19,
AKAP2, AKAP5, AKAP6, AKAP7, AKAP8, AKAP8L, AKAP9, AKIRIN1, AKIRIN2, AKNA, AKNAD1, AKR1A1, AKR1B1, AKR1B15, AKR1D1, AKR1E2, AKR7A2, AKT1, AKT1S1, AKT2, AKT3, AKTIP, AL008635.1, AL008638.5, AL008718.2,
AL008721.2, AL009181.1, AL020997.2, AL021707.3, AL021707.5, AL021878.2, AL022157.1, AL022313.2, AL022328.1, AL023803.3, AL023806.1, AL023881.1, AL031123.2, AL031432.3, AL031599.1, AL031665.2, AL031668.1, AL031733.2, AL031848.1, AL031848.2, AL033381.2, AL033528.2, AL034374.1, AL034428.1, AL034548.1,
AL035427.1, AL049569.1, AL049597.2, AL049612.1, AL049629.1, AL049748.1, AL049775.3, AL049796.1, AL049833.2, AL049870.3, AL050403.2, AL078612.1, AL080276.2, AL109811.4, AL109945.1, AL109976.1, AL117190.2, AL117335.1, AL117379.1, AL118558.3, AL121829.2, AL121890.3, AL121892.1, AL121906.1, AL132642.1,
AL132711.1, AL132712.1, AL132819.1, AL133215.1, AL133346.1, AL133396.2, AL133467.2, AL133481.1, AL133499.1, AL133520.1, AL135905.1, AL135910.1, AL136131.3, AL136141.1, AL136146.2, AL136301.1, AL136309.4, AL136982.7, AL137009.1, AL137024.1, AL137026.1, AL137060.3, AL137779.1, AL137802.2, AL137856.1,
AL138762.1, AL138767.1, AL138831.1, AL138831.2, AL138899.1, AL138966.2, AL138995.1, AL139035.1, AL139099.4, AL139118.1, AL139161.1, AL139246.5, AL139286.2, AL139383.1, AL139384.2, AL139412.1, AL139424.1, AL157387.1, AL157392.3, AL157413.1, AL157786.1, AL157813.1, AL157888.1, AL157904.1, AL158151.3,
AL158152.2, AL158207.2, AL158211.3, AL158817.1, AL158835.2, AL158847.1, AL159169.3, AL160004.1, AL160006.1, AL160291.1, AL160313.1, AL160408.2, AL160408.3, AL160408.5, AL161645.1, AL161669.3, AL161729.1, AL161729.2, AL161756.1, AL161772.1, AL161785.3, AL161937.1, AL162171.1, AL162386.2, AL162412.1,
AL163953.1, AL353651.1, AL353708.1, AL353708.3, AL353732.1, AL353771.1, AL353803.4, AL354707.1, AL354811.1, AL354892.1, AL354919.1, AL354919.2, AL355001.2, AL355075.3, AL355076.2, AL355112.1, AL355297.3, AL355472.2, AL356017.1, AL356414.1, AL356441.1, AL356488.2, AL356652.1, AL356966.1, AL357033.3,
AL357078.1, AL357314.1, AL357500.1, AL357673.2, AL358115.1, AL358472.4, AL358473.1, AL358613.2, AL358933.1, AL359182.1, AL359237.1, AL359317.1, AL359397.1, AL359636.1, AL359649.1, AL359710.1, AL359711.2, AL359878.1, AL359915.1, AL359979.1, AL360012.1, AL360182.2, AL360270.3, AL365295.1, AL365436.2,
AL390254.1, AL390294.1, AL390835.1, AL390860.1, AL390866.1, AL391863.2, AL392046.1, AL392086.1, AL392089.1, AL392172.1, AL442128.2, AL445223.1, AL445307.1, AL445490.1, AL445685.1, AL449423.1, AL450344.3, AL450992.1, AL451007.2, AL451069.2, AL451085.1, AL512380.2, AL512506.1, AL512598.1, AL512625.2,
AL512656.1, AL513211.1, AL513314.1, AL513320.1, AL513523.3, AL583722.1, AL583722.2, AL589642.2, AL590666.1, AL590787.1, AL591178.1, AL591222.1, AL591623.1, AL591643.1, AL591845.1, AL592043.1, AL592164.1, AL592166.1, AL592295.4, AL592424.1, AL592430.1, AL592494.2, AL596094.1, AL603832.1, AL603840.1,
AL606468.1, AL611929.1, AL627171.1, AL645608.1, AL645608.2, AL645608.7, AL645608.8, AL645924.1, AL645941.1, AL645941.3, AL662791.1, AL662844.4, AL663074.1, AL669970.2, AL672277.1, AL683813.1, AL691403.2, AL691432.2, AL731577.2, AL732314.6, ALAD, ALAS1, ALCAM, ALDH16A1, ALDH1A2,
ALDH1A3, ALDH1A3-AS1, ALDH1L1-AS1, ALDH1L2, ALDH2, ALDH3A1, ALDH3A2, ALDH3B1, ALDH3B2, ALDH4A1, ALDH5A1, ALDH6A1, ALDH7A1, ALDOA, ALDOC, ALG1, ALG10, ALG10B, ALG11, ALG13, ALG14, ALG3, ALG5, ALG6, ALG8,
ALG9, ALKAL2, ALKBH1, ALKBH2, ALKBH3, ALKBH3-AS1, ALKBH4, ALKBH5, ALKBH6, ALOX12P2, ALOX5AP, ALOXE3, ALPK2, ALPL, ALS2, ALYREF, AMBRA1, AMD1, AMDHD2, AMER1, AMFR, AMHR2, AMIGO1, AMIGO2, AMMECR1,
AMMECR1L, AMN, AMN1, AMN1-AS1, AMOTL2, AMPD2, AMPD3, AMT, AMZ1, AMZ2, AMZ2P1, ANAPC10, ANAPC11, ANAPC13, ANAPC15, ANAPC16, ANAPC2, ANAPC4, ANAPC5, ANAPC7, ANG, ANGEL1, ANGEL2, ANGPT1, ANGPTL2,
ANGPTL4, ANGPTL6, ANK1, ANK2, ANK3, ANKAR, ANKEF1, ANKH, ANKHD1, ANKHD1-DT, ANKHD1-EIF4EBP3, ANKLE2, ANKMY1, ANKMY2, ANKRA2, ANKRD10, ANKRD11, ANKRD11-AS2, ANKRD12, ANKRD13A, ANKRD13B, ANKRD13C-DT, ANKRD13D, ANKRD16, ANKRD17,
ANKRD17-DT, ANKRD19P, ANKRD20A11P, ANKRD20A18P, ANKRD20A3P, ANKRD20A5P, ANKRD23, ANKRD24, ANKRD27, ANKRD28, ANKRD29, ANKRD30BL, ANKRD31, ANKRD33B, ANKRD33BP1, ANKRD36, ANKRD36B, ANKRD36BP2, ANKRD37, ANKRD40, ANKRD42, ANKRD42-DT, ANKRD44, ANKRD46, ANKRD49,
ANKRD50, ANKRD52, ANKRD53, ANKRD55-AS1, ANKRD6, ANKRD62, ANKRD62P1, ANKRD7, ANKRD9, ANKS1A, ANKS1B, ANKS3, ANKS6, ANKUB1, ANKZF1, ANLN, ANO1, ANO10, ANO2, ANO3, ANO6, ANO7, ANO8, ANP32A, ANP32AP1,
ANP32B, ANP32E, ANPEP, ANTKMT, ANTXR2, ANXA11, ANXA2, ANXA2R, ANXA2R-AS1, ANXA3, ANXA4, ANXA5, ANXA6, ANXA7, AOC1, AOPEP, AOX1, AP000347.2, AP000350.5, AP000472.1, AP000547.3, AP000640.1, AP000688.3, AP000692.2, AP000757.2,
AP000769.2, AP000781.1, AP000785.1, AP000786.1, AP000821.1, AP000864.1, AP000892.1, AP000894.4, AP000936.1, AP001046.1, AP001062.2, AP001094.1, AP001107.3, AP001107.5, AP001160.2, AP001160.3, AP001178.1, AP001180.2, AP001189.4, AP001189.5, AP001266.2, AP001267.1, AP001267.2, AP001267.4, AP001412.1,
AP001432.1, AP001437.1, AP001453.1, AP001476.1, AP001619.1, AP001625.2, AP001628.1, AP002433.1, AP002478.2, AP002761.2, AP002761.4, AP002807.1, AP002856.3, AP003066.1, AP003068.1, AP003068.3, AP003119.3, AP003396.3, AP003419.2, AP003419.3, AP003472.2, AP003718.1, AP003900.1, AP004609.1, AP004609.3,
AP005131.2, AP005137.2, AP005264.1, AP005273.1, AP005329.3, AP005901.2, AP006287.2, AP006621.1, AP1AR, AP1B1, AP1G1, AP1G2, AP1M1, AP1S2, AP1S3, AP2A1, AP2A2, AP2B1, AP2M1, AP2S1, AP3B2, AP3D1, AP3M2, AP3S1, AP3S2,
AP4B1, AP4E1, AP4M1, AP5B1, AP5M1, AP5S1, AP5Z1, APAF1, APBA1, APBA2, APBA3, APBB1, APBB2, APBB3, APC, APC2, APEH, APEX1, APEX2, APH1A, APH1B, API5, APIP, APLP1, APMAP,
APOA2, APOBEC3B, APOBEC3C, APOBEC3D, APOBEC3G, APOBEC3H, APOC1, APOL1, APOL2, APOL3, APOLD1, APOLTP, APOM, APOO, APP, APP-DT, APPBP2, APPL1, APPL2, APRT, APTR, APTX, AQP1, AQP10, AQP11,
AQP3, AQP5, AQP5-AS1, AQP7, AQP8, AQR, ARAF, ARAP1, ARAP2, ARAP2-AS1, ARAP3, ARB2A, ARC, ARCN1, AREG, AREL1, ARF1, ARF3, ARF4, ARF5, ARF6, ARFGAP1, ARFGAP3, ARFGEF1, ARFGEF1-DT,
ARFGEF2, ARFGEF3, ARFIP1, ARFIP2, ARFRP1, ARG2, ARGLU1, ARHGAP1, ARHGAP10, ARHGAP12, ARHGAP17, ARHGAP18, ARHGAP20, ARHGAP21, ARHGAP22, ARHGAP23, ARHGAP24, ARHGAP25, ARHGAP27, ARHGAP28, ARHGAP29, ARHGAP30, ARHGAP31, ARHGAP31-AS1, ARHGAP32,
ARHGAP33, ARHGAP36, ARHGAP4, ARHGAP40, ARHGAP42, ARHGAP42-AS1, ARHGAP44, ARHGAP45, ARHGAP5, ARHGAP6, ARHGAP9, ARHGDIA, ARHGDIB, ARHGDIG, ARHGEF1, ARHGEF10, ARHGEF10L, ARHGEF11, ARHGEF12, ARHGEF16, ARHGEF17, ARHGEF17-AS1, ARHGEF18, ARHGEF19, ARHGEF2,
ARHGEF2-AS2, ARHGEF25, ARHGEF28, ARHGEF3, ARHGEF33, ARHGEF37, ARHGEF4, ARHGEF7, ARHGEF9, ARID1A, ARID1B, ARID2, ARID3A, ARID3C, ARID4A, ARID4B, ARID5A, ARID5B, ARIH1, ARIH2OS, ARK2C, ARL1, ARL10, ARL13B, ARL14EP,
ARL14EPL, ARL15, ARL16, ARL2, ARL2-SNX15, ARL4A, ARL4C, ARL4D, ARL5A, ARL5AP3, ARL5B, ARL6IP1, ARL6IP4, ARL6IP6, ARL8A, ARL8B, ARLN, ARMC1, ARMC10, ARMC5, ARMC6, ARMC7, ARMC8, ARMC9, ARMCX1,
ARMCX2, ARMCX3, ARMCX4, ARMCX5, ARMCX5-GPRASP2, ARMCX6, ARMH1, ARMH3, ARNT, ARNT2, ARPC1A, ARPC1B, ARPC2, ARPC3, ARPC4, ARPC4-TTLL3, ARPC5, ARPC5L, ARPIN, ARPIN-AP3S2, ARPP19, ARRB1, ARRB2, ARRDC1, ARRDC1-AS1,
ARRDC2, ARRDC3, ARRDC3-AS1, ARRDC4, ARSA, ARSB, ARSD, ARSG, ARSK, ART1, ART4, ART5, ARV1, ARVCF, ARX, ASAH1, ASAP1, ASAP2, ASB1, ASB10, ASB13, ASB16-AS1, ASB18, ASB2, ASB5,
ASB6, ASB7, ASB8, ASB9, ASCC1, ASCC2, ASCC3, ASCL1, ASF1B, ASH1L, ASH2L, ASIC1, ASIC3, ASIC4, ASL, ASNS, ASPDH, ASPH, ASPHD2, ASPRV1, ASPSCR1, ASRGL1, ASS1, ASTE1, ASTN2,
ASXL1, ASXL2, ATAD1, ATAD2, ATAD2B, ATAD3A, ATAD3B, ATAD5, ATE1, ATF1, ATF3, ATF4, ATF5, ATF6, ATF6-DT, ATF6B, ATF7, ATF7-NPFF, ATF7IP, ATF7IP2, ATG10, ATG101, ATG12, ATG14, ATG16L1,
ATG16L2, ATG2A, ATG3, ATG4B, ATG7, ATG9A, ATG9B, ATIC, ATL1, ATL2, ATL3, ATM, ATMIN, ATN1, ATOH1, ATOH8, ATOSA, ATOSB, ATOX1, ATP10D, ATP11A, ATP11A-AS1, ATP12A, ATP13A1, ATP13A2,
ATP13A3, ATP13A4, ATP1A1, ATP1A3, ATP1B1, ATP1B3, ATP23, ATP2A2, ATP2A3, ATP2B1, ATP2B1-AS1, ATP2B2, ATP2B4, ATP2C1, ATP2C2, ATP4A, ATP5F1B, ATP5F1D, ATP5F1E, ATP5IF1, ATP5MC1, ATP5MC2, ATP5MC3, ATP5ME, ATP5MF,
ATP5MF-PTCD1, ATP5MGP7, ATP5MJ, ATP5MK, ATP5PB, ATP5PD, ATP5PDP1, ATP5PF, ATP5PO, ATP6AP1, ATP6AP1-DT, ATP6AP2, ATP6V0A1, ATP6V0A2, ATP6V0A4, ATP6V0B, ATP6V0C, ATP6V0CP3, ATP6V0D1, ATP6V0D1-DT, ATP6V0E1, ATP6V0E1P1, ATP6V0E2, ATP6V0E2-AS1, ATP6V1A,
ATP6V1B2, ATP6V1C1, ATP6V1D, ATP6V1E1, ATP6V1E2, ATP6V1G1, ATP6V1G2, ATP6V1G2-DDX39B, ATP6V1H, ATP7A, ATP7B, ATP8A1, ATP8A2, ATP8B1-AS1, ATP8B2, ATP8B3, ATP9B, ATPAF1, ATPAF2, ATPSCKMT, ATR, ATRAID, ATRN, ATRNL1, ATXN1,
ATXN10, ATXN1L, ATXN2, ATXN2-AS, ATXN2L, ATXN3, ATXN7, ATXN7L1, ATXN7L2, ATXN7L3, AUH, AUNIP, AUP1, AURKA, AURKAIP1, AURKB, AURKC, AUTS2, AVEN, AVIL, AVL9, AVPI1, AXDND1, AXIN1, AXIN2,
AXL, AZGP1P1, AZGP1P2, AZI2, AZIN1, B2M, B3GALNT1, B3GALNT2, B3GALT4, B3GALT5-AS1, B3GALT6, B3GALT9, B3GAT2, B3GAT3, B3GLCT, B3GNT2, B3GNT3, B3GNT4, B3GNT7, B4GALNT1, B4GALT1, B4GALT2, B4GALT3, B4GALT4, B4GALT5,
B4GALT6, B4GALT7, B4GAT1, B4GAT1-DT, B9D1, BAALC, BABAM1, BABAM2, BACC1, BACE2, BACH2, BAD, BAG1, BAG2, BAG3, BAG4, BAG5, BAG6, BAHCC1, BAHD1, BAIAP2, BAIAP2L1, BAIAP3, BAK1, BALR6,
BANF1, BANP, BAP1, BARD1, BARHL1, BASP1, BASP1-AS1, BATF, BATF2, BATF3, BAX, BAZ1A-AS1, BAZ1B, BAZ2A, BAZ2B, BBC3, BBIP1, BBLN, BBOF1, BBS1, BBS10, BBS2, BBS4, BBS7, BBS7-DT,
BBS9, BBX, BCAN, BCAN-AS2, BCAP29, BCAP31, BCAR1, BCAR3, BCAS2, BCAS3, BCAS4, BCAT1, BCAT2, BCCIP, BCDIN3D, BCDIN3D-AS1, BCKDHA, BCKDHB, BCKDK, BCL11B, BCL2, BCL2L1, BCL2L1-AS1, BCL2L11, BCL2L12,
BCL2L13, BCL3, BCL6, BCL6B, BCL7A, BCL7B, BCL7C, BCL9, BCL9L, BCLAF1, BCOR, BCORL1, BCR, BCRP2, BCRP8, BCYRN1, BDH1, BDKRB1, BDNF, BDP1, BEAN1, BECN1, BEGAIN, BEND3, BEND6,
BEND7, BEST3, BET1, BEX1, BEX2, BEX3, BEX4, BFAR, BFSP1, BFSP2, BFSP2-AS1, BHLHA15, BHLHE23, BHLHE40, BHLHE40-AS1, BHLHE41, BHMT2, BICD1, BICD1-AS1, BICD2, BICDL1, BICRA, BICRA-AS2, BICRAL, BID,
BIK, BIN1, BIN2, BIN3, BIRC2, BIRC3, BIRC5, BIRC6, BIRC7, BIVM, BKGD, BLCAP, BLK, BLM, BLMH, BLNK, BLOC1S1, BLOC1S2, BLOC1S3, BLOC1S4, BLOC1S6, BLTP2, BLTP3A, BLTP3B, BLTP3B-DT,
BLVRA, BLVRB, BLZF1, BMAL1, BMERB1, BMF, BMI1, BMP1, BMP2K, BMP2K-DT, BMP4, BMP8B, BMPR1A, BMPR2, BMS1, BMS1P1, BMS1P4, BMS1P4-AGAP5, BNC1, BNC2, BNC2-AS1, BNIP1, BNIP2, BNIP3, BNIP3L,
BNIP3P15, BNIP3P44, BOC, BOD1, BOD1L1, BOD1L2, BOLA1, BOLA3, BOLA3-DT, BOLL, BOP1, BORA, BORCS5, BORCS8, BPGM, BPHL, BPNT1, BPTF, BRAF, BRAP, BRAT1, BRCA1, BRCA2, BRCC3, BRD1,
BRD10, BRD2, BRD3, BRD3OS, BRD4, BRD7, BRD9, BRF1, BRF2, BRI3, BRICD5, BRIX1, BRK1, BRME1, BRMS1L, BROX, BRPF1, BRPF3, BRSK1, BRWD1, BRWD3, BSCL2, BSDC1, BSG, BST1,
BTAF1, BTBD1, BTBD10, BTBD16, BTBD19, BTBD2, BTBD3, BTBD6, BTBD7, BTBD8, BTBD9, BTD, BTF3, BTF3L4, BTG1, BTG3, BTK, BTN2A1, BTN2A2, BTN2A3P, BTN3A1, BTN3A2, BTNL12P, BTNL8, BTNL9,
BTRC, BUB1, BUB1B, BUB3, BUD13, BUD13-DT, BUD23, BUD31, BX119904.2, BX284668.6, BX322557.1, BX539320.1, BYSL, BZW1, BZW1-AS1, BZW2, C10orf105, C10orf143, C10orf53, C10orf55, C10orf88, C10orf88B, C10orf90, C10orf95-AS1, C11orf21,
C11orf24, C11orf68, C11orf71, C11orf97, C12orf43, C12orf75, C12orf76, C14orf132, C14orf93, C15orf40, C15orf61, C15orf62, C16orf46, C16orf95, C17orf100, C17orf114, C17orf58, C17orf67, C17orf75, C18orf32, C19orf12, C19orf25, C19orf38, C19orf44, C19orf47,
C19orf48P, C19orf53, C19orf67, C19orf73, C19orf81, C1D, C1GALT1, C1GALT1C1, C1GALT1C1L, C1orf105, C1orf141, C1orf159, C1orf174, C1orf21, C1orf21-DT, C1orf216, C1orf220, C1orf35, C1orf52, C1orf53, C1orf54, C1orf74, C1QBP, C1QL4, C1QTNF1,
C1QTNF2, C1QTNF9B, C1R, C1RL, C1S, C2, C20orf141, C20orf204, C20orf96, C21orf58, C21orf91, C22orf39, C22orf46P, C2CD2, C2CD2L, C2CD3, C2CD5, C2orf15, C2orf42, C2orf66, C2orf68, C2orf69P4, C2orf76, C2orf92, C3,
C3orf18, C3orf62, C3orf70, C3orf80, C3orf85, C3orf86P, C4orf33, C4orf36, C4orf51, C5orf15, C5orf24, C5orf46, C5orf47, C5orf58, C5orf63, C6orf120, C6orf132, C6orf47, C6orf52, C6orf62, C6orf89, C7orf25, C8G, C8orf33, C8orf44,
C8orf58, C8orf74, C8orf82, C8orf88, C9, C9orf43, C9orf72, C9orf78, C9orf85, CA1, CA11, CA12, CA13, CA14, CA2, CA5B, CA5BP1, CAAP1, CAB39, CAB39L, CABIN1, CABLES1, CABLES2, CABP1, CABP1-DT,
CACHD1, CACNA1A, CACNA1D, CACNA1E, CACNA1G, CACNA1H, CACNA1I, CACNA2D1, CACNA2D3-AS1, CACNA2D4, CACNB2, CACNB3, CACTIN, CACUL1, CACYBP, CAD, CADM1, CADM4, CADPS, CAGE1, CALB2, CALCOCO1, CALCOCO2, CALD1, CALHM1,
CALHM2, CALHM3, CALHM5, CALHM6, CALM1, CALM2, CALM3, CALML4, CALR, CALR3, CALU, CAMK1, CAMK1D, CAMK2B, CAMK2D, CAMK2G, CAMK4, CAMKK1, CAMKMT, CAMLG, CAMP, CAMSAP1, CAMSAP2, CAMTA1, CAMTA2,
CAND2, CANT1, CANX, CAP1, CAP1P2, CAPG, CAPN1, CAPN1-AS1, CAPN10, CAPN10-DT, CAPN12, CAPN14, CAPN15, CAPN5, CAPN7, CAPN8, CAPN9, CAPNS1, CAPRIN1, CAPRIN2, CAPS2, CAPZA2, CAPZB, CARD10, CARD11,
CARD19, CARHSP1, CARHSP1-DT, CARM1, CARMIL1, CARMIL2, CARMIL3, CARNMT1, CARS1, CARS2, CASC11, CASC2, CASC3, CASK, CASKIN1, CASKIN2, CASP3, CASP7, CASP8, CASP8AP2, CASP9, CASR, CASS4, CAST, CASTOR1,
CASTOR2, CASTOR3P, CASZ1, CAT, CATIP-AS2, CATSPER1, CATSPER2, CATSPER2P1, CATSPERD, CATSPERE, CATSPERG, CATSPERT, CAV1, CAVIN3, CAVIN4, CBARP, CBFA2T2, CBFA2T3, CBFB, CBL, CBLL1, CBLL1-AS1, CBLN3, CBR3-AS1, CBX1,
CBX2, CBX3, CBX3P2, CBX4, CBX5, CBX6, CBX7, CBX8, CBY1, CC2D1A, CC2D1B, CC2D2B, CCAR1, CCAR2, CCBE1, CCDC102A, CCDC102B, CCDC106, CCDC107, CCDC110, CCDC112, CCDC117, CCDC12, CCDC120, CCDC121,
CCDC124, CCDC125, CCDC126, CCDC127, CCDC13, CCDC134, CCDC136, CCDC137, CCDC137P1, CCDC138, CCDC142, CCDC144A, CCDC146, CCDC148, CCDC15, CCDC150, CCDC157, CCDC159, CCDC162P, CCDC163, CCDC166, CCDC169, CCDC169-SOHLH2, CCDC171, CCDC175,
CCDC18, CCDC181, CCDC183, CCDC184, CCDC187, CCDC190, CCDC22, CCDC24, CCDC25, CCDC3, CCDC30, CCDC32, CCDC34, CCDC39-AS1, CCDC40, CCDC43, CCDC47, CCDC50, CCDC51, CCDC57, CCDC59, CCDC6, CCDC66, CCDC69, CCDC7,
CCDC74BP1, CCDC77, CCDC78, CCDC80, CCDC83, CCDC85A, CCDC85C, CCDC86, CCDC88A, CCDC88B, CCDC88C, CCDC88C-DT, CCDC9, CCDC90B, CCDC91, CCDC92, CCDC92B, CCDC97, CCDC9B, CCER1, CCHCR1, CCK, CCKBR, CCL14, CCL15,
CCL20, CCL22, CCL26, CCL28, CCL3, CCL3-AS1, CCL3L3, CCL4, CCL5, CCM2, CCN3, CCNA1, CCNA2, CCNB1, CCNB2, CCNB3, CCNC, CCND1, CCND3, CCNDBP1, CCNE1, CCNE2, CCNG1, CCNG2, CCNH,
CCNI, CCNI2, CCNJ, CCNJL, CCNL1, CCNL2, CCNQ, CCNT1, CCNT2, CCNY, CCNYL1, CCNYL2, CCPG1, CCR1, CCR10, CCR7, CCSAP, CCSER2, CCT2, CCT3, CCT4, CCT5, CCT6A, CCT6P1, CCT6P2,
CCT7, CCT8, CCZ1, CCZ1B, CCZ1P1, CD101-AS1, CD109, CD151, CD164, CD19, CD22, CD226, CD24, CD244, CD247, CD248, CD274, CD28, CD2AP, CD2BP2, CD302, CD320, CD37, CD3D, CD40,
CD44, CD44-DT, CD47, CD48, CD53, CD55, CD58, CD59, CD6, CD63, CD63-AS1, CD69, CD72, CD74, CD79A, CD79B, CD80, CD81, CD82, CD83, CD8A, CD99L2, CD99P1, CDAN1, CDC14A,
CDC14B, CDC16, CDC20B, CDC23, CDC25A, CDC25B, CDC25C, CDC26, CDC27, CDC34, CDC37, CDC37L1, CDC37L1-DT, CDC40, CDC42, CDC42BPA, CDC42BPG, CDC42EP2, CDC42EP3, CDC42EP4, CDC42EP5, CDC42SE1, CDC42SE2, CDC45, CDC50A,
CDC5L, CDC6, CDC73, CDCA2, CDCA3, CDCA4, CDCA5, CDCA7, CDCA7L, CDCA8, CDH11, CDH13-AS2, CDH15, CDH16, CDH17, CDH18-AS1, CDH2, CDH2-AS1, CDH23, CDH24, CDHR1, CDHR2, CDHR3, CDIP1, CDIPT
